Drugs and their targets in the Therapeutic Target Database (DSigDB)
Organism: Homo sapiens

Uridine 5'-diphosphate: inhibitor of GALE
Udpgal: inhibitor of GALE
URIDINE DIPHOSPHATE GLUCOSE: inhibitor of GALE
PHENYL-URIDINE-5'-DIPHOSPHATE: inhibitor of GALE
Tetramethylammonium: inhibitor of GALE
uridine diphosphate N-acetylgalactosamine: inhibitor of GALE
URIDINE-5'-DIPHOSPHATE-MANNOSE: inhibitor of GALE
Udpgnac: inhibitor of GALE
Galnon: agonist of GALR1
CHEMBL592170: inhibitor of GALR1, GALR2
CHEMBL450827: inhibitor of GALR1, GALR2
M35 Peptide: inhibitor of GALR1, GALR2
CHEMBL505299: inhibitor of GALR1, GALR2
CHEMBL592415: inhibitor of GALR1, GALR2
CHEMBL604990: inhibitor of GALR1, GALR2
CHEMBL508083: inhibitor of GALR1, GALR2
CHEMBL460706: inhibitor of GALR1, GALR2
CHEMBL578317: inhibitor of GALR1, GALR2
CHEMBL508036: inhibitor of GALR1, GALR2
CHEMBL503900: inhibitor of GALR1, GALR2
CHEMBL578710: inhibitor of GALR1, GALR2
Galantide: inhibitor of GALR1, GALR2
GalB2: inhibitor of GALR1, GALR2
CHEMBL507733: inhibitor of GALR1, GALR2
CHEMBL578910: inhibitor of GALR1, GALR2
CHEMBL524678: inhibitor of GALR1, GALR2
CHEMBL604373: inhibitor of GALR1, GALR2
Gal-B5: inhibitor of GALR1, GALR2
CHEMBL592413: inhibitor of GALR1, GALR2
CHEMBL604991: inhibitor of GALR1, GALR2
CHEMBL499807: inhibitor of GALR1, GALR2
CHEMBL507353: inhibitor of GALR1, GALR2
CHEMBL378877: inhibitor of GALR3
CHEMBL209737: inhibitor of GALR3
LY309887: inhibitor of GART
DIDEAZAFOLATE: inhibitor of GART
dideazaacyclotetrahydrofolic acid: inhibitor of GART
10-CF3C(OH)2-DDACTHF: inhibitor of GART
AG 2034: inhibitor of GART
10-trifluoroacetyl-DDACTHF: inhibitor of GART
